Organism: Homo sapiens
Source: Enrichr library Azimuth Cell Types 2021
Set type: marker genes of a cell type
Resource: https://azimuth.hubmapconsortium.org/

Genes (10):
ZNF385D, COL15A1, VWF, EMCN, POSTN, INHBB, ENPP2, PLVAP, SPRY1, SPARCL1

Gene set: Bronchial Vessel 1 CL0002328
